HPO Gene-Disease Associations
Organism: Homo sapiens
Source: Harmonizome
Phenotype-causing gene mutations of human phenotypes from disease knowledgebases

JAG1, SLC38A8 (axenfeld anomaly; Axenfeld's anomaly is a bilateral disorder characterized by a prominent, anteriorly displaced Schwalbe's line (posterior embryotoxon) and peripheral iris strands which span the anterior chamber angle to attach to Schwalbe's line. (Human Phenotype Ontology, HP_0001492))
PTCH1, PTCH2, SUFU, TSC1, TSC2 (rhabdomyoma; A benign tumor of striated muscle. (Human Phenotype Ontology, HP_0009730))
GALNS, GLB1 (pointed proximal second through fifth metacarpals; All of the metacarpal bones of the hand have a pointed proximal appearance. (Human Phenotype Ontology, HP_0001223))
NF1 (inguinal freckling; The presence in the inguinal region (groin) of an increased number of freckles, small circular spots on the skin that are darker than the surrounding skin because of deposits of melanin. (Human Phenotype Ontology, HP_0030052))
AR, DSC3, LPAR6, MAP3K1, TBX3, TP63 (sparse axillary hair; Reduced number or density of axillary hair. (Human Phenotype Ontology, HP_0002215))
ACVRL1, ENG (tongue telangiectasia; Telangiectasia (that is, the presence of small dilated superficial blood vessels) of the tongue. (Human Phenotype Ontology, HP_0000227))
CYP27B1, CYP2R1, SLC34A3, VDR (deformed rib cage; Malformation of the rib cage. (Human Phenotype Ontology, HP_0000886))
SLC25A20, TSPYL1 (cardiorespiratory arrest)
DICER1 (neoplasia of the pleura)
NME1 (elevated urinary homovanillic acid; An increased concentration of homovanillic acid in the urine. (Human Phenotype Ontology, HP_0011977))
ABCB11, ATP8B1 (intermittent jaundice; Jaundice that is sometimes present, sometimes not. (Human Phenotype Ontology, HP_0001046))
CD247, CIITA, MYO5B, RFX5, RFXANK, RFXAP (protracted diarrhea)
NOTCH2 (crowded carpal bones)
CPT2, LBR (hepatic calcification; The presence of abnormal calcium deposition in the liver. (Human Phenotype Ontology, HP_0006559))
CA2, CACNA1S, FAH, KCNJ2, SCN4A, SLC4A1 (periodic paralysis; Episodes of muscle weakness. (Human Phenotype Ontology, HP_0003768))
ADSL, CHMP2B (brisk reflexes)
CDKN1C, H19, KCNQ1OT1, NSD1 (overgrowth of external genitalia)
CHRNG, EFNB1, GPC6, ITGA6, ITGB4 (axillary pterygia)
FANCA, FANCC, FANCD2, FANCE (anemic pallor; A type of pallor that is secondary to the presence of anemia. (Human Phenotype Ontology, HP_0001017))
SHOX (broad ulna; Increased width of the ulna. (Human Phenotype Ontology, HP_0003993))
PTEN, SRCAP (varicocele)
CHRDL1, P3H2 (lens subluxation)
FIG4, RUNX2 (aplastic clavicles; Absence of the clavicles as a developmental defect. (Human Phenotype Ontology, HP_0006660))
ACTG2, GATA6, GUCY2C (microcolon; A colon of abnormally small caliber. (Human Phenotype Ontology, HP_0004388))
ALX1, NBAS (prominent glabella; Forward protrusion of the glabella. (Human Phenotype Ontology, HP_0002057))
COL11A2, COL2A1, HOXD13, CCN6 (enlarged joints; Increase in size of one or more joints. (Human Phenotype Ontology, HP_0003037))
AIMP1, PLP1 (sudanophilic leukodystrophy)
SH2D1A (hepatic encephalopathy)
ALX3 (cranium bifidum occultum)
B3GLCT, SC5D (bilobate gallbladder; The presence of a bilobed gallbladder, related to a duplication of the gallbladder primordium. (Human Phenotype Ontology, HP_0005608))
